# Goblet cell, Colon, Colon Cancer

Organism: Homo sapiens
Source: CellMarker 2.0
Tissue: Colon
Condition: Colon Cancer

Marker genes (1):
- MUC2 (mucin 2, oligomeric mucus/gel-forming): experiment (PMID 35221332)

Cell Ontology: CL:0000160
Papers: Single-cell transcriptomic profiling unravels the adenoma-initiation role of protein tyrosine kinases during colorectal tumorigenesis. Signal transduction and targeted therapy 2022 (PMID 35221332)
